glycerol kinase activity
Caenorhabditis elegans, Gene Ontology annotations

Catalysis of the reaction: ATP + glycerol = sn-glycerol 3-phosphate + ADP + 2 H+.

Identifier: GO:0004370
Parent terms: is a kinase activity; is a phosphotransferase activity, alcohol group as acceptor
Aspect: molecular function
Evidence codes: IBA biological aspect of ancestor; IEA electronic annotation

Genes annotated directly (2):
- C55B6.1 (Carbohydrate kinase FGGY C-terminal domain-containing protein;Glycerol kinase): enables, IBA
- R11F4.1 (putative glycerol kinase): enables, IEA; IBA
